# Neurofibroma

Organism: Homo sapiens
Source: Enrichr library Rare Diseases AutoRIF Gene Lists
Set type: genes associated with a disease
Resource: https://amp.pharm.mssm.edu/geneshot/

Genes (123):
- ABR (ABR activator of RhoGEF and GTPase)
- ALK (ALK receptor tyrosine kinase)
- ANG (angiogenin)
- ARC (activity regulated cytoskeleton associated protein)
- BAD (BCL2 associated agonist of cell death)
- BCR (BCR activator of RhoGEF and GTPase)
- BMP2 (bone morphogenetic protein 2)
- BRAF (B-Raf proto-oncogene, serine/threonine kinase)
- BRCA1 (BRCA1 DNA repair associated)
- BRCA2 (BRCA2 DNA repair associated)
- C2 (complement C2)
- C3 (complement C3)
- C5 (complement C5)
- C6 (complement C6)
- C7 (complement C7)
- CD34 (CD34 molecule)
- CD44 (CD44 molecule (IN blood group))
- CD68 (CD68 molecule)
- CD99 (CD99 molecule (Xg blood group))
- CDC42 (cell division cycle 42)
- CDK4 (cyclin dependent kinase 4)
- CDKN1A (cyclin dependent kinase inhibitor 1A)
- CDKN1B (cyclin dependent kinase inhibitor 1B)
- CDKN2A (cyclin dependent kinase inhibitor 2A)
- CDKN2B (cyclin dependent kinase inhibitor 2B)
- CGA (glycoprotein hormones, alpha polypeptide)
- CLDN1 (claudin 1)
- COIL (coilin)
- DCAF1 (DDB1 and CUL4 associated factor 1)
- DHH (desert hedgehog signaling molecule)
- EFS (embryonal Fyn-associated substrate)
- EGF (epidermal growth factor)
- EGFR (epidermal growth factor receptor)
- ERBB2 (erb-b2 receptor tyrosine kinase 2)
- ERBB3 (erb-b2 receptor tyrosine kinase 3)
- EVI2A (ecotropic viral integration site 2A)
- EVI2B (ecotropic viral integration site 2B)
- FGF2 (fibroblast growth factor 2)
- FOS (Fos proto-oncogene, AP-1 transcription factor subunit)
- GAN (gigaxonin)
- GDNF (glial cell derived neurotrophic factor)
- GEM (GTP binding protein overexpressed in skeletal muscle)
- GFAP (glial fibrillary acidic protein)
- GLI1 (GLI family zinc finger 1)
- GNAS (GNAS complex locus)
- GPI (glucose-6-phosphate isomerase)
- HGF (hepatocyte growth factor)
- HP (haptoglobin)
- HRAS (HRas proto-oncogene, GTPase)
- ITCH (itchy E3 ubiquitin protein ligase)
- KIT (KIT proto-oncogene, receptor tyrosine kinase)
- KRAS (KRas proto-oncogene, GTPase)
- LEPR (leptin receptor)
- LZTR1 (leucine zipper like post translational regulator 1)
- MAL (mal, T cell differentiation protein (MAL blood group))
- MAP2K1 (mitogen-activated protein kinase kinase 1)
- MARCO (macrophage receptor with collagenous structure)
- MBP (myelin basic protein)
- MDM2 (MDM2 proto-oncogene)
- MEN1 (menin 1)
- MITF (melanocyte inducing transcription factor)
- MKI67 (marker of proliferation Ki-67)
- MLH1 (mutL homolog 1)
- MMUT (methylmalonyl-CoA mutase)
- MOG (myelin oligodendrocyte glycoprotein)
- MSC (musculin)
- MSH2 (mutS homolog 2)
- MSH6 (mutS homolog 6)
- MTOR (mechanistic target of rapamycin kinase)
- MYC (MYC proto-oncogene, bHLH transcription factor)
- NF1 (neurofibromin 1)
- NF2 (NF2, moesin-ezrin-radixin like (MERLIN) tumor suppressor)
- NGF (nerve growth factor)
- NMS (neuromedin S)
- NRAS (NRAS proto-oncogene, GTPase)
- NSF (N-ethylmaleimide sensitive factor, vesicle fusing ATPase)
- OLIG2 (oligodendrocyte transcription factor 2)
- OMG (oligodendrocyte myelin glycoprotein)
- PAK1 (p21 (RAC1) activated kinase 1)
- PALM (paralemmin)
- PCNA (proliferating cell nuclear antigen)
- PDGFB (platelet derived growth factor subunit B)
- PDGFRA (platelet derived growth factor receptor alpha)
- PDGFRB (platelet derived growth factor receptor beta)
- PGD (phosphogluconate dehydrogenase)
- PI3 (peptidase inhibitor 3)
- PKD2 (polycystin 2, transient receptor potential cation channel)
- PMS2 (PMS1 homolog 2, mismatch repair system component)
- POLE (DNA polymerase epsilon, catalytic subunit)
- POR (cytochrome p450 oxidoreductase)
- PRKN (parkin RBR E3 ubiquitin protein ligase)
- PTEN (phosphatase and tensin homolog)
- PTH (parathyroid hormone)
- PTPN11 (protein tyrosine phosphatase non-receptor type 11)
- RAC1 (Rac family small GTPase 1)
- RB1 (RB transcriptional corepressor 1)
- REN (renin)
- RET (ret proto-oncogene)
- RHO (rhodopsin)
- S100B (S100 calcium binding protein B)
- SDHB (succinate dehydrogenase complex iron sulfur subunit B)
- SDHC (succinate dehydrogenase complex subunit C)
- SDHD (succinate dehydrogenase complex subunit D)
- SMARCB1 (SWI/SNF related BAF chromatin remodeling complex subunit B1)
- SMARCE1 (SWI/SNF related BAF chromatin remodeling complex subunit E1)
- SOS1 (SOS Ras/Rac guanine nucleotide exchange factor 1)
- SOX10 (SRY-box transcription factor 10)
- SOX9 (SRY-box transcription factor 9)
- SPRED1 (sprouty related EVH1 domain containing 1)
- SRI (sorcin)
- STAT3 (signal transducer and activator of transcription 3)
- STS (steroid sulfatase)
- SUZ12 (SUZ12 polycomb repressive complex 2 subunit)
- TERT (telomerase reverse transcriptase)
- TNF (tumor necrosis factor)
- TOP2A (DNA topoisomerase II alpha)
- TP53 (tumor protein p53)
- TSC1 (TSC complex subunit 1)
- TSC2 (TSC complex subunit 2)
- UBC (ubiquitin C)
- VEGFA (vascular endothelial growth factor A)
- VHL (von Hippel-Lindau tumor suppressor)
- VIP (vasoactive intestinal peptide)
